# Acute Heart Injury

Organism: Homo sapiens
Source: Rat Genome Database disease ontology annotations
Evidence codes: ISO sequence orthology

Traumatic, chemical, stress, or inflammation-related damage to the heart.

Genes annotated directly (4):
- CCN1 (cellular communication network factor 1): ameliorates, ISO PMID:23329650
- MAPK8 (mitogen-activated protein kinase 8): ISO PMID:14512277
- JUN (Jun proto-oncogene, AP-1 transcription factor subunit): ISO PMID:14512277
- MFN1 (mitofusin 1): ISO PMID:25677476

Identifier: DOID:9009106
Synonyms: ACI; acute cardiac injury
Parent terms: is a heart disease; is a Heart Injuries
